# TEAD3 (TEA domain transcription factor 3)

Organism: Homo sapiens
Source: ChEA3 tissue library, adipose
Content: genes co-expressed with the factor in samples of this tissue

Co-expressed genes (300):
PDLIM7, POFUT2, MARVELD1, CHST14, CNN2, TPM2, PRAF2, SYDE1, AJUBA, SLC39A13, TGFB1I1, COL1A1, EFEMP2, TAGLN, CLSTN1, FZD2, TFG, TRIM62, ACTN1, GRIN2D, LOXL1, PLXNB2, MNMIP1, TMEM240, SCARF2,
SLC39A7, ZYX, FNDC10, FBLIM1, SPEG, BMP1, SERPINH1, WDR1, MGAT4B, MAGED1, CREB3L1, ERBB2, GNB3, P3H3, PLOD1, MAMSTR, CKAP4, LRP10, TAF6, TMED9, COL1A2, EMILIN1, DAPK3, BGN, CERCAM,
ERCC2, FHL3, ADAMTS7, CHPF2, ACTA2, BAX, SLC6A9, ARHGAP23, CALD1, NLGN2, MRC2, TRPV4, BRSK1, SEC61A1, COMT, SLC35A2, GANAB, NAT14, DDAH1, PIP5K1C, LRRC42, ARMCX2, C8orf58, PIP5K1A, VASN,
SERP2, QSOX1, SLC35B2, NRSN2, CCN2, PRKCSH, UBE2Z, GALNT10, CHPF, ARFGAP1, PFN2, KLF16, PPP1R18, SSR4P1, RAB11FIP5, RAI14, GBA1, OXTR, FKBP10, C9orf50, GLIS2, TAX1BP3, GARS1, ZNF319, MUC1,
PLOD3, PALLD, PTK7, BASP1, PXDN, C1orf198, TP53I11, PYCR1, DAP, TPM4, CCDC8, LASP1, RELL2, HNRNPA0, CDR2L, RAB34, ITM2C, PIK3R2, CPLANE2, NDST1, PANX2, EPHB3, COL5A1, FHL2, MAFG,
PDLIM4, RUSC2, TCF3, PDLIM2, CALU, NT5DC2, CTXN1, RIC8A, TLCD3A, GLI2, KCTD17, RP13-608F4.5, PRR15, MTSS2, RPL29P19, BCAR1, RTL8B, SDF4, LOXL2, MYPOP, RAVER1, SOX12, P3H1, B3GNT9, CANT1,
CNTNAP1, CLIP3, PDIA3, ANTXR1, ZNF408, SPATA2, NSMF, TENT5B, HM13, ARF4, CARM1, KDELR2, DKK3, NGF, CUEDC1, ELK1, CHAC1, CDC42EP1, ZDHHC5, FKRP, MARS1, GPX8, TMEM115, PTBP1, ABCC1,
KIF3C, P3H4, CHID1, ADM2, CTPS1, DDOST, NAB2, SLC9A1, ACTG1, CSRP1, COL8A2, TNFRSF12A, TTYH3, UBALD1, ACTN4, ULBP2, CBARP, SMPD1, COL8A1, AC234582.1, EDIL3, DOK4, GPSM1, CFAP184, MOGS,
U2AF2, EMP3, MAGED2, MBOAT7, CCDC102A, P4HB, SLC45A1, MLLT1, KIRREL1, FOXC2, MFAP2, EVA1A, ZNF628, MICAL2, ITGA11, ADAMTS2, RAB11FIP3, REXO2, PCOLCE, LOX, UBQLN2, AC112497.1, ARHGAP39, NECTIN2, B3GALT2,
GGT7, C11orf68, ZNF668, ANKRD52, APLP1, ITGBL1, GOLM1, TOR1A, YIPF3, C12orf75, NCDN, MYDGF, MMP23B, ANKRD34A, INPPL1, PTTG1IP, EPS8L2, CDC42EP5, ZBTB12, TREX2, PCDHGC3, MTX1LP, MEIS3, EXTL1, TCEAL3,
SORCS2, MATN3, SMPD4, LSM14B, SPRN, ZSWIM4, CNN1, CDH2, MRTFA, TMEM79, AP2M1, AGPAT1, MPZL1, SF3B4, ARL4D, GPC1, MARCHF4, PRSS12, DCTN1, MGARP, SH3BP4, MEX3A, MFGE8, TMEM214, KHSRP,
PLXNA3, SEC24D, ARNT2, SCRN1, STT3A, EMD, IRAK1, MEN1, SLC22A17, PPME1, TRAF4, PIAS3, FN1, FKBP1B, LMO7, ENTREP3, SHISA4, DBN1, PPP5C, HCN2, GSDME, AGRN, MAN1B1, EXT1, YKT6
